Organism: Homo sapiens
Source: ChEA3 tissue library, ovary
Content: genes co-expressed with the factor in samples of this tissue

Co-expressed genes (300):
NHLH2, SPATA31A1, AC079395.1, SPATA31A3, WDR64, SLC22A24, DDX4, OR2M3, PRAMEF25, LRRC72, KRTAP21-1, POTEB, DEFB107B, AC006548.19, OR10J3, C2orf78, AC125634.1, SLC25A31, TRIM77BP, ZNF705CP, OR4H12P, RP11-626K17.5, TSBP1, SLC9B1P4, CTBP2P1,
ZNF705EP, ZNF72BP, UGT2B28, NF1P2, ZP2, SLFN14, GOLGA8DP, OR2M4, UGT2B25P, BPIFC, TCP11X1, OR4K11P, OR6K2, CASP1P2, DEFB108B, OR4C7P, TPTE2, TRIM51G, SMR3A, DEFB105B, ANKFN1, MYO1H, OR10J1, RFX6, OR2T2,
OR1L4, OR10A4, OR52B1P, AC104389.32, GABRR3, SLC9B1P3, SLC26A5, OR2M1P, TCP11X2, UBTFL2, TARDBPP2, RP11-163O19.10, DEFB128, SPMIP7, RP11-56P9.11, TRIM53CP, ENTHD1, PDE6C, UBTFL5, TRIM77, GUCY2F, FRMD7, UGT2B24P, PTPN20CP, IL22,
TRIM64B, TMPRSS11F, CDH12P2, OR10K1, KIR3DL1, OR2L2, RP11-1396O13.14, NPSR1, FBXO47, RP11-72M10.2, ELAVL4, SLC6A5, CTD-2132H18.5, OR52A4P, KIR3DP1, ADAM7, CH17-13I23.1, PPP1R3A, DEFB119, HNRNPA3P4, OR5B2, PRAMEF15, MORC1, OR52I2, CR1L,
SLCO6A1, ADH5P4, OR2T4, ADAD1, OR2T1, OR10H4, OR10J4, TCP11X3P, OR4D10, PRAMEF11, OR4P4, OR4K8P, GSTA6P, INTS4P2, OR10K2, RP11-294C11.11, DGAT2L6, SPDYE7P, OR12D1, GPRC6A, MUSK, TRIM64FP, OR51G1, BMS1P15, OR8K1,
TRIM64C, RP11-294C11.1, TAS2R16, POTEB2, CTD-3187F8.12, CH17-262O2.2, DEFB109A, CXorf51B, PSG11, ERVV-1, RP11-358N4.6, ZNF733P, OR6C75, UBTFL1, PPIAL4E, SLC9B1P2, CT47A12, GOLGA6L6, PRAMEF6, OR2L13, TRIM53BP, OR6C4, OR1L1, OR6K3, MCF2,
RP11-527L4.9, DEFB109B, CSN2, OR5B21, TRIM64DP, NPIPB9, TEX28, MROH9, OR8B12, UGT2B11, RHAG, OR5B17, OR4B1, SULT1C3, TMEM225, ASIC5, OR52N1, DEFB104B, NXPH1, OR4C5, DEFB106B, OR52D1, ANKRD20A17P, RP11-96F8.1, OR2M2,
NF1P1, OR4Q3, CA10, RP11-368J21.3, MBD3L3, MTCO3P23, MS4A12, ZNF658, POTEG, OR1N2, ANKRD31, OR14C36, MGAM2, CPO, OR10A5, OR8U1, SEMG1, KIR3DL2, SAXO1, SPANXN4, TPTE2P3, OR6N2, IGKV2D-26, CYLC1, CC2D2B,
SLC9C1, NXF5, IFNA10, ANKRD30BP1, BMS1P13, OR8D1, GPR139, GHRHR, RP11-526D8.7, OR2AK2, RP11-216M21.8, CASP12, IL36B, GSTA12P, BMS1P3, OR2T7, OR52B4, ANKRD20A4P, SEMG2, RP4-614C10.4, CFAP141, ZNF847P, TRIM51CP, AMBN, DEFB108A,
CHIA, OR51M1, RP11-1378G18.1, CCDC175, LALBA, OR6C3, TRIM51EP, RP4-614C10.3, REG1B, AMYP1, IFNA4, CUBNP3, OR10W1, KRABD5P1, OR2T3, OR4A47, RP13-157F18.2, SDR16C6P, RP11-403I13.4, AC068279.3, GPX5, OR5AK2, TMIGD1, OR10Z1, OR4F21,
SMG1P2, ZNF658B, TRIM51, BP-21264C1.1, RP11-632K20.2, TRIM49D2, LRIT3, PRAMEF22, OR2T5, OR56A5, RP11-144A16.3, NXPE4, OR6K4P, SSU72L3, RP11-119D9.4, CABS1, OR4K5, HNRNPCL3, TRIM51BP, TNNI3K, OR8A1, HFM1, RPL31P57, OR4K1, ANKRD20A1,
RP11-294C11.8, RP11-45D17.1, CNTNAP5, FRMPD2B, ZC2HC1B, SPATA31A6, OR2H1, RSPO2, UOX, OR52A5, CTAGE1, MGAT4D, FAM90A24, BTG4, CASP5, OR4F4, OR9G3P, AC073464.11, CH17-264B6.4, ZNF840P, OR2W1, OR51F2, OR52E2, OR8H3, PLET1

Transcription factor: FOXD4L5 (forkhead box D4 like 5)
